arginine metabolic process
Arabidopsis thaliana, Gene Ontology annotations

The chemical reactions and pathways involving arginine, 2-amino-5-(carbamimidamido)pentanoic acid.

Identifier: GO:0006525
Synonyms: arginine metabolism
Parent terms: is a amino acid metabolic process; is a carboxylic acid metabolic process
Child terms with annotated genes: L-arginine biosynthetic process (12); L-arginine catabolic process (4)
Aspect: biological process
Evidence codes: IEA electronic annotation

Genes annotated directly (1):
- WIN1 (HOPW1-1-interacting 1): involved in, IEA

Further genes annotated to more specific terms (15):
- NAGK (N-acetyl-l-glutamate kinase)
- CARA (carbamoyl phosphate synthetase A)
- ADC1 (arginine decarboxylase 1)
- ARGAH1 (arginase)
- NAGS2 (N-acetyl-l-glutamate synthase 2)
- AT4G17830 (Peptidase M20/M25/M40 family protein)
- AT5G10920 (L-Aspartase-like family protein)
- AT4G24830 (arginosuccinate synthase family)
- AT2G19940 (Putative N-acetyl-gamma-glutamyl-phosphate reductase)
- OTC (ornithine carbamoyltransferase)
- ADC2 (arginine decarboxylase 2)
- CARB (carbamoyl phosphate synthetase B)
- DELTA-OAT (ornithine-delta-aminotransferase)
- NAGS1 (N-acetyl-l-glutamate synthase 1)
- AT2G37500 (arginine biosynthesis protein ArgJ family)
